Set: top2b
Species: Homo sapiens
Database: Harmonizome dataset GeneRIF Biological Term Annotations
Description: topoisomerase (DNA) II beta 180kDa. This gene encodes a DNA topoisomerase, an enzyme that controls and alters the topologic states of DNA during transcription. This nuclear enzyme is involved in processes such as chromosome condensation, chromatid separation, and the relief of torsional stress that occurs during DNA transcription and replication. It catalyzes the transient breaking and rejoining of two strands of duplex DNA which allows the strands to pass through one another, thus altering the topology of DNA. Two forms of this enzyme exist as likely products of a gene duplication event. The gene encoding this form, beta, is localized to chromosome 3 and the alpha form is localized to chromosome 17. The gene encoding this enzyme functions as the target for several anticancer agents and a variety of mutations in this gene have been associated with the development of drug resistance. Reduced activity of this enzyme may also play a role in ataxia-telangiectasia. Alternative splicing of this gene results in two transcript variants; however, the second variant has not yet been fully described. [provided by RefSeq, Jul 2008] (NCBI Entrez Gene Database, 7155)
Set type: biological term
Association: gene-biological term associations from literature-supported statements describing functions of genes
Measurement: association by literature curation

Genes (10):
TLR3, RIGI, RUNX1, RARA, TRIM5, RARB, RXRA, CCDC88A, RARG, TOP2B
